Organism: Homo sapiens
Source: ChEA3 tissue library, fibroblast
Content: genes co-expressed with the factor in samples of this tissue

Co-expressed genes (300):
CCDC150 ZNF121 ZNF525 RP11-445P17.6 ZNF417 FAM117B SACK1F ZNF850 PTBP2 ATRX SET ZNF644 RP4-609E1.2 ZNF146 JMJD1C MTO1 ACSM2A AC079922.2 RNF125 DCP2 CEACAMP6 GEMIN2 ZNF714 EIF2S3 ZFP14
DUSP10 PRKX LIPT1 ATCAY KANSL1L RNMT WDR75 ZNF738 HNRNPH1 SELENOI MRPL42 ZNF761 FGF13 LDHB VWA5B1 BRWD1 ZNF43 ZNF549 FZD3 LCN15 SENP7 PDE1B PCDH11X ZNF90 PUS7L
GCNT2 RPL12P25 EXOC3L2 NAA15 SUB1 CEACAM8 RAB39A RAB11FIP4 TMEM170A SP4 ZNF486 MTF2 TRAPPC3L FCRL5 ZNF195 ADGRV1 OLA1P3 RP11-193F5.4 WNK3 SPICE1 CCDC169 NANOG UBN2 ZNF814 ADAM32
GRK3 OCLN ARHGAP15 RP11-809N15.3 MOB1A NUP155 WTAP RP11-80H18.3 ZNF124 RBM47 SAR1B ZNF677 THUMPD1 BTF3L4 RP11-174O3.3 TUNAR N4BP2L2 MGAT4A SPATA6L C1orf56 MYNN GTF2H2 ALMS1 ZNF557 USP44
EIF3M CCNG1 MS4A6A ZNF681 GNG4 ZNF669 RP11-536C10.3 ZNF442 RP11-402G3.4 GPBP1 ESCO1 PSMA4 ZNF682 POLR1B NPM1 FLVCR1 PLEKHH1 LIN7C HLTF PPP1R15B RP11-255H23.2 GTPBP10 ARHGAP8 TIA1 STRBP
CXADR ZNF286A ZNF107 ZNF708 VASH2 TUT4 RO60 SMARCAD1 FUT6 STK4 ZNF254 MARCHF7 ATF7IP RP11-715J22.1 FAM169A ATP5MC1P3 MAPK1IP1L ORC2 TPH2 KLHL23 MSRB1 ZNG1A TET1 PCCA ZSCAN2
ZNF519 SKIL RP1-145M24.1 IL7 ZNF726 WDR89 SHPRH RIF1 TMPRSS11BNL GULP1 ZNF587 ZNF462 ARIH2P1 TIGD1 ZNF770 TMEM33 NGDN CHRM5 CTD-2554C21.2 MTRNR2L1 ARL5B INO80D NLRP12 SERINC5 AC019181.3
FBXO15 MIOX ZNF345 NFE2L3 B3GAT1 LGSN KRR1 SEH1L CORO2A PKIB RP11-567M21.3 SRFBP1 NOS1 PCDHA10 METTL5 DCAF13 RBBP4 LYRM7 CHML PIF1 E2F5 SINHCAF LSM5 RBM26 ZFP42
CTD-2311M21.2 RP11-484L7.2 CRLF3 MTX3 MBTD1 FBXO36 SNX29P2 EPPIN IGF2BP1 ZNF639 RASAL1 ABCA10 IGSF1 CNOT6L MYO5C SLC30A9 LCK SMARCA5 CWC22 SRSF3 PPP2R5E BCLAF1 IGF2BP3 RP11-665C16.8 ZNF695
ZFX FRRS1L UBLCP1 CAMKMT ZNF876P NME7 ZNF28 GPR63 ZNF141 FTLP6 SDAD1 PYGM KDM6A CECR2 PLEKHA5 AASS PHF3 CCDC88C RP11-313J2.1 LCOR XRCC2 ZNF599 PPP6R3 ZNF808 RMND5A
G3BP1 TERF1 N4BP2 ZNF92 ADCY2 AC013429.4 RP11-337C18.4 PTCHD1 RP11-15H20.8 NAP1L1 ZNF426 FNBP1L UTP15 ZGRF1 MSH2 RPS20P21 BPTF INTS2 FUBP1 ZNF460 KIAA1586 C1orf167 ZNF841 BDH1 PDCD6IPP1
CEP57 GABRB3 YTHDC2 TMEM101 WDR93 RB1CC1 IDH1 SECISBP2 ARFGEF1 DCAF16 TMEM167A GRHL1 MYOZ3 CEBPZ CFAP69 FGD5P1 SLC26A8 REST CERS4 FABP5P11 THOC1 KMT5B TRIM24 POU2F1 RP11-310N16.1

Transcription factor: ZNF260 (zinc finger protein 260)
